katanin complex (GO:0008352)
Mus musculus, miEAA, GO Annotations indirect mature

microRNAs (6):
- mmu-miR-136-5p
- mmu-miR-181a-5p
- mmu-miR-203-3p
- mmu-miR-324-3p
- mmu-miR-340-5p
- mmu-miR-712-5p
